Compound: cabergoline
Species: Homo sapiens
Database: DrugCentral

Targets (17):
- DRD4 (dopamine receptor D4): agonist; pKi 7.3; gpcr
- DRD2 (dopamine receptor D2): agonist; mechanism of action; pKi 9.2; gpcr
- HTR1A (5-hydroxytryptamine receptor 1A): agonist; pKi 7.7; gpcr
- HTR1B (5-hydroxytryptamine receptor 1B): agonist; pKi 6.3; gpcr
- DRD5 (dopamine receptor D5): agonist; pKi 7.7; gpcr
- ADRA1D (adrenoceptor alpha 1D): pKi 6.78; gpcr
- HTR2C (5-hydroxytryptamine receptor 2C): agonist; pKi 6.2; gpcr
- HTR2B (5-hydroxytryptamine receptor 2B): pKi 8.85; gpcr
- ADRA2B (adrenoceptor alpha 2B): antagonist; pKi 7.1; gpcr
- ADRA2C (adrenoceptor alpha 2C): antagonist; pKi 7.7; gpcr
- ADRA2A (adrenoceptor alpha 2A): antagonist; pKi 7.9; gpcr
- HTR2A (5-hydroxytryptamine receptor 2A): agonist; pKi 8.2; gpcr
- DRD1 (dopamine receptor D1): agonist; pKi 6.7; gpcr
- ADRA1B (adrenoceptor alpha 1B): pKi 7.22; gpcr
- ADRA1A (adrenoceptor alpha 1A): antagonist; pKi 6.5; gpcr
- DRD3 (dopamine receptor D3): agonist; pKi 9.1; gpcr
- HTR1D (5-hydroxytryptamine receptor 1D): agonist; pKi 8.1; gpcr
